GO term: negative regulation of neuron migration
Species: Rattus norvegicus
Database: Gene Ontology annotations
Description: Any process that stops, prevents or reduces the frequency, rate or extent of neuron migration.
Identifier: GO:2001223
Synonyms: negative regulation of neuron chemotaxis; negative regulation of neuronal migration
Parent terms: is a negative regulation of cell migration; is a regulation of neuron migration
Regulates: negatively regulates neuron migration
Aspect: biological process
Evidence codes: IBA biological aspect of ancestor; IMP mutant phenotype; ISO sequence orthology; ISS sequence or structural similarity

Genes annotated directly (6):
- Adgrg1 (adhesion G protein-coupled receptor G1): involved in, ISS; ISO
- Col3a1 (collagen type III alpha 1 chain): involved in, ISS; ISO
- Gsk3b (glycogen synthase kinase 3 beta): involved in, IMP PMID:11403684
- Nexmif (neurite extension and migration factor): involved in, IMP PMID:24071057; IBA
- Srgap2 (SLIT-ROBO Rho GTPase activating protein 2): involved in, ISS; ISO
- Tnn (tenascin N): involved in, ISO

Genes annotated directly: acts upstream of or within, ISO (6):
Nrg1, Nrg3, Erbb4, Gnrh1, Gpr173, Stat3
